Organism: Xenopus laevis
Source: Gene Ontology annotations
Aspect: molecular function
Evidence codes: IEA electronic annotation

Genes annotated directly (2):
- dnase2.L: enables, IEA
- dnase2b.S: enables, IEA

GO term: deoxyribonuclease II activity
Catalysis of the endonucleolytic cleavage of DNA to nucleoside 3'-phosphates and 3'-phosphooligonucleotide end-products.
Identifier: GO:0004531
Parent terms: is a DNA endonuclease activity, producing 3'-phosphomonoesters
